PLA2G4F
Homo sapiens, miEAA, miRTarBase mature

microRNAs (9):
hsa-miR-10a-5p, hsa-miR-10b-5p, hsa-miR-125a-5p, hsa-miR-125b-5p, hsa-miR-2116-3p, hsa-miR-326, hsa-miR-331-3p, hsa-miR-92a-3p, hsa-miR-99b-5p
